Disease: cataract
Species: Mus musculus
Database: Alliance of Genome Resources disease annotations
Description: A lens disease characterized by clouding of the lens inside the eye which leads to a decrease in vision.
Identifier: DOID:83
Synonyms: cataracts; Lens Opacification; lens opacities; lens opacity; membranous cataract; membranous cataracts
Parent terms: is a monogenic disease; is a lens disease
Child terms with annotated genes: Kahrizi syndrome (1); Warburg micro syndrome (4); Vici syndrome (1); Nance-Horan syndrome (1); hypomyelinating leukodystrophy 5 (2); CASGID syndrome (1); ITM2B-related cerebral amyloid angiopathy 2 (1); neurodevelopmental disorder with cataracts, poor growth, and dysmorphic facies (1); cataract 47 (1); cataract 48 (3); foveal hypoplasia 1 (1); aniridia 1 (1); adult-onset myofibrillar myopathy 2A (4); Sengers syndrome (5); PHARC syndrome (1); Marinesco-Sjogren syndrome (1); congenital muscular dystrophy with cataracts and intellectual disability (1); cerebrooculofacioskeletal syndrome 2 (1); cerebrooculofacioskeletal syndrome 4 (1); neurodevelopmental disorder with microcephaly, cataracts, and renal abnormalities (1); 3-methylglutaconic aciduria type 7 (1); cataract 6 multiple types (1); cataract 34 multiple types (1); cataract 1 multiple types (1); cataract 27 (1); cataract 4 multiple types (3); cataract 2 multiple types (2); cataract 39 multiple types (1); cataract 42 (1); cataract 18 (1); cataract 12 multiple types (1); cataract 20 multiple types (1); cataract 41 (1); cataract 13 with adult i phenotype (1); cataract 46 juvenile-onset (2); cataract 38 (1); cataract 36 (1); cataract 30 (1); cataract 11 multiple types (1); cataract 16 multiple types (1); cataract 15 multiple types (1); cataract 14 multiple types (1); cataract 5 multiple types (1); cataract 21 multiple types (1); cataract 10 multiple types (1); cataract 43 (1); cataract 7 (3); cataract 45 (1); cataract 19 multiple types (1); cataract 33 (1); cataract 31 multiple types (1); cataract 9 multiple types (2); cataract 44 (1); cataract 22 multiple types (1); cataract 3 multiple types (1); cataract 17 multiple types (1); cataract 23 (1); cataract 40 (1); hereditary spastic paraplegia 9A (1); hyperferritinemia-cataract syndrome (2)
Evidence codes: IEA electronic annotation; TAS traceable author statement

Associated genes (105):
- Bfsp2 (beaded filament structural protein 2, phakinin): implicated via orthology, IEA based on BFSP2 (Hsa)
- Pax6 (paired box 6): implicated, TAS (Pax6<132-14Neu>) PMID:7035547 | implicated via orthology, IEA based on PAX6 (Hsa)
- Lss (lanosterol synthase): implicated, TAS (Lss<em1Zhaol>) PMID:34926465 | implicated via orthology, IEA based on LSS (Hsa)
- Casp3 (caspase 3): marker via orthology, IEA based on Casp3 (Rno)
- Fas (Fas cell surface death receptor): marker via orthology, IEA based on FAS (Hsa)
- Bcor (BCL6 interacting corepressor): implicated via orthology, IEA based on BCOR (Hsa)
- Gstt1 (glutathione S-transferase, theta 1): implicated via orthology, IEA based on GSTT1 (Hsa)
- Gfer (growth factor, augmenter of liver regeneration): implicated via orthology, IEA based on GFER (Hsa)
- G6pd2 (glucose-6-phosphate dehydrogenase 2): implicated via orthology, IEA based on G6pd (Rno)
- Gstm1 (glutathione S-transferase, mu 1): implicated via orthology, IEA based on GSTM1 (Hsa)
- Pikfyve (phosphoinositide kinase, FYVE type zinc finger containing): implicated via orthology, IEA based on pikfyve (Dre)
- Supt7l (SPT7-like, STAGA complex gamma subunit): implicated via orthology, IEA based on SUPT7L (Hsa)
- Gclc (glutamate-cysteine ligase, catalytic subunit): implicated, TAS (Gclc<tm1c(EUCOMM)Wtsi>) PMID:23226398
- Gja8 (gap junction protein, alpha 8): implicated via orthology, IEA based on GJA8 (Hsa), Gja8 (Rno)
- Brca2 (breast cancer 2, early onset): implicated via orthology, IEA based on Brca2 (Rno)
- Enc (embryonic nucleus cataract): implicated, TAS (Enc) PMID:3209064
- Ccw (cataract and curly whiskers): implicated, TAS (Ccw) PMID:8812411; TAS (Ccw) PMID:11062307
- Ipo13 (importin 13): implicated via orthology, IEA based on ipo13b (Dre)
- Psmc3 (proteasome (prosome, macropain) 26S subunit, ATPase 3): implicated via orthology, IEA based on psmc3 (Dre)
- Gsr (glutathione reductase): implicated via orthology, IEA based on Gsr (Rno) | marker via orthology, IEA based on GSR (Hsa)
- Sord (sorbitol dehydrogenase): implicated, TAS (Sord<C57BL/Lia>) PMID:18760274
- Galk1 (galactokinase 1): implicated via orthology, IEA based on GALK1 (Hsa)
- Coc (coralliform cataract): implicated, TAS (Coc) PMID:3209064
- Crybb1 (crystallin, beta B1): implicated via orthology, IEA based on CRYBB1 (Hsa)
- Apo (anterior polar opacity): implicated, TAS (Apo) PMID:3209064
- Rbm24 (RNA binding motif protein 24): implicated via orthology, IEA based on rbm24a (Dre)
- Ints1 (integrator complex subunit 1): implicated via orthology, IEA based on ints1 (Dre)
- Ogg1 (8-oxoguanine DNA-glycosylase 1): implicated via orthology, IEA based on OGG1 (Hsa)
- Pitx3 (paired-like homeodomain transcription factor 3): implicated via orthology, IEA based on PITX3 (Hsa)
- Galt (galactose-1-phosphate uridyl transferase): implicated via orthology, IEA based on Galt (Rno); IEA based on GALT (Hsa)
- Ccl11 (C-C motif chemokine ligand 11): marker via orthology, IEA based on Ccl11 (Rno)
- Gstm3 (glutathione S-transferase, mu 3): implicated via orthology, IEA based on GSTM1 (Hsa)
- Ctdp1 (CTD phosphatase subunit 1): implicated via orthology, IEA based on CTDP1 (Hsa)
- Lim2 (lens intrinsic membrane protein 2): implicated, TAS (Lim2<Aca47>) PMID:21617753 | implicated via orthology, IEA based on LIM2 (Hsa)
- Sod1 (superoxide dismutase 1, soluble): implicated via orthology, IEA based on SOD1 (Hsa)
- Nr3c1 (nuclear receptor subfamily 3, group C, member 1): implicated via orthology, IEA based on Nr3c1 (Rno)
- Cryba1 (crystallin, beta A1): marker via orthology, IEA based on CRYBA1 (Hsa) | implicated via orthology, IEA based on CRYBA1 (Hsa), Cryba1 (Rno)
- Wfs1 (wolframin ER transmembrane glycoprotein): implicated via orthology, IEA based on Wfs1 (Rno)
- Nuca (dominant nuclear cataract): implicated, TAS (Nuca) PMID:7035547
- Nfe2l2 (nuclear factor, erythroid derived 2, like 2): implicated via orthology, IEA based on NFE2L2 (Hsa)
- Trpm3 (transient receptor potential cation channel, subfamily M, member 3): implicated, TAS (Trpm3<em1Alsh>) PMID:33484482; TAS PMID:33484482 | implicated via orthology, IEA based on TRPM3 (Hsa)
- Arl2 (ADP-ribosylation factor-like 2): implicated via orthology, IEA based on ARL2 (Hsa)
- Fdft1 (farnesyl diphosphate farnesyl transferase 1): implicated via orthology, IEA based on Fdft1 (Rno)
- Jam3 (junction adhesion molecule 3): implicated via orthology, IEA based on JAM3 (Hsa)
- Map2k1 (mitogen-activated protein kinase kinase 1): implicated via orthology, IEA based on Map2k1 (Rno)
- Tkfc (triokinase, FMN cyclase): implicated via orthology, IEA based on TKFC (Hsa)
- Gcnt2 (glucosaminyl (N-acetyl) transferase 2): implicated via orthology, IEA based on GCNT2 (Hsa)
- Crybb2 (crystallin, beta B2): implicated via orthology, IEA based on CRYBB2 (Hsa); IEA based on CRYBB2 (Hsa), crybb2 (Dre)
- Apoca (anterior polar cataract): implicated, TAS (Apoca) PMID:3209064
- Gpx1 (glutathione peroxidase 1): implicated via orthology, IEA based on Gpx1 (Rno)
- Cat2 (dominant cataract 2): implicated, TAS (Cat2<no2>) PMID:2072972
- Slc33a1 (solute carrier family 33 (acetyl-CoA transporter), member 1): implicated via orthology, IEA based on SLC33A1 (Hsa)
- Vps13b (vacuolar protein sorting 13B): implicated, TAS (Vps13b<tm1.2Ics>) PMID:32915983
- Adam10 (a disintegrin and metallopeptidase domain 10): marker via orthology, IEA based on Adam10 (Rno)
- Cat (catalase): marker via orthology, IEA based on CAT (Hsa), Cat (Rno)
- Gstm2 (glutathione S-transferase, mu 2): implicated via orthology, IEA based on GSTM1 (Hsa)
- Far1 (fatty acyl CoA reductase 1): implicated via orthology, IEA based on FAR1 (Hsa)
- Mir184 (microRNA 184): implicated via orthology, IEA based on MIR184 (Hsa)
- Nop10 (NOP10 ribonucleoprotein): implicated via orthology, IEA based on NOP10 (Hsa)
- Mmp3 (matrix metallopeptidase 3): marker via orthology, IEA based on MMP3 (Hsa)
- Acc (anterior capsular cataract): implicated, TAS (Acc) PMID:3209064
- Idc (iris dysplasia with cataract): implicated, TAS (Idc) PMID:3209064
- B2m (beta-2 microglobulin): marker via orthology, IEA based on B2M (Hsa)
- Cat4 (dominant cataract 4): implicated, TAS (Cat4<Apcat1-4>) PMID:1511869; TAS (Cat4<Apcat1-2>) PMID:7035547; TAS (Cat4<Apcat1-2>) PMID:3209064; 1 more
- Crygc (crystallin, gamma C): implicated via orthology, IEA based on CRYGC (Hsa)
- Pgrmc1 (progesterone receptor membrane component 1): implicated via orthology, IEA based on pgrmc1 (Dre)
- Akr1b1 (aldo-keto reductase family 1 member B): implicated via orthology, IEA based on AKR1B1 (Hsa), Akr1b1 (Rno); IEA based on AKR1B1 (Hsa)
- Maf (MAF bZIP transcription factor): implicated via orthology, IEA based on MAF (Hsa)
- Sipa1l3 (signal-induced proliferation-associated 1 like 3): implicated via orthology, IEA based on sipa1l3 (Dre)
- Dkc1 (dyskeratosis congenita 1, dyskerin): implicated via orthology, IEA based on DKC1 (Hsa)
- Mip (major intrinsic protein of lens fiber): implicated via orthology, IEA based on MIP (Hsa)
- Dnase2b (deoxyribonuclease II beta): implicated, TAS (Dnase2b<tm1Osa>) PMID:12944971
- Med27 (mediator complex subunit 27): implicated via orthology, IEA based on MED27 (Hsa)
- Alm (anterior lenticonus with microphthalmia): implicated, TAS (Alm) PMID:7035547
- Cdkn1b (cyclin dependent kinase inhibitor 1B): implicated via orthology, IEA based on Cdkn1b (Rno)
- Cth (cystathionine gamma lyase): implicated via orthology, IEA based on Cth (Rno)
- Gja3 (gap junction protein, alpha 3): implicated via orthology, IEA based on GJA3 (Hsa), Gja3 (Rno)
- P3h2 (prolyl 3-hydroxylase 2): implicated via orthology, IEA based on P3H2 (Hsa)
- Cryba4 (crystallin, beta A4): marker via orthology, IEA based on Cryba4 (Rno)
- Pik3c2a (phosphatidylinositol-4-phosphate 3-kinase catalytic subunit type 2 alpha): implicated via orthology, IEA based on PIK3C2A (Hsa), pik3c2a (Dre)
- Slc45a2 (solute carrier family 45, member 2): implicated via orthology, IEA based on slc45a2 (Dre)
- Slc9a1 (solute carrier family 9 (sodium/hydrogen exchanger), member 1): implicated via orthology, IEA based on Slc9a1 (Rno)
- Xdh (xanthine dehydrogenase): marker via orthology, IEA based on Xdh (Rno)
- Fgf2 (fibroblast growth factor 2): marker via orthology, IEA based on FGF2 (Hsa)
- Cryge (crystallin, gamma E): implicated, TAS (Cryge<Aey1>) PMID:10932192
- Il18 (interleukin 18): marker via orthology, IEA based on Il18 (Rno)
- Aldh18a1 (aldehyde dehydrogenase 18 family, member A1): implicated via orthology, IEA based on ALDH18A1 (Hsa)
- Anxa1 (annexin A1): marker via orthology, IEA based on Anxa1 (Rno)
- Crim1 (cysteine rich transmembrane BMP regulator 1): implicated via orthology, IEA based on crim1 (Dre)
- Gstm6 (glutathione S-transferase, mu 6): implicated via orthology, IEA based on GSTM1 (Hsa)
- Ccs (copper chaperone for superoxide dismutase): implicated via orthology, IEA based on CCS1 (Sce)
- Cryga (crystallin, gamma A): implicated, TAS (Cryga<1Neu>) PMID:6877261
- Mthfr (methylenetetrahydrofolate reductase): implicated via orthology, IEA based on MTHFR (Hsa)
- Cck (cholecystokinin): implicated via orthology, IEA based on Cck (Rno)
- Cryaa (crystallin, alpha A): marker via orthology, IEA based on Cryaa (Rno) | implicated via orthology, IEA based on Cryaa (Rno), cryaa (Dre)
- Pon1 (paraoxonase 1): marker via orthology, IEA based on PON1 (Hsa)
- Iac (iris anomaly with cataract): implicated, TAS (Iac) PMID:3209064
- G6pdx (glucose-6-phosphate dehydrogenase X-linked): implicated via orthology, IEA based on G6pd (Rno)
- Xylt2 (xylosyltransferase II): implicated via orthology, IEA based on XYLT2 (Hsa)
- Cryab (crystallin, alpha B): implicated via orthology, IEA based on cryaba (Dre), cryabb (Dre) | marker via orthology, IEA based on Cryab (Rno)
- Hsf4 (heat shock transcription factor 4): implicated via orthology, IEA based on HSF4 (Hsa), hsf4 (Dre)
- Casp9 (caspase 9): marker via orthology, IEA based on Casp9 (Rno)
- Slc2a3 (solute carrier family 2 (facilitated glucose transporter), member 3): marker via orthology, IEA based on Slc2a3 (Rno)
- Pank4 (pantothenate kinase 4): implicated, TAS (Pank4<em1Nju>) PMID:30585370 | implicated via orthology, IEA based on PANK4 (Hsa)
- Tcm (total cataract with microphthalmia): implicated, TAS (Tcm) PMID:3209064

Further genes annotated to more specific terms (62):
Ercc2 Crygf Lemd2 Vim Sil1 Foxe3 Nhs Nat3 Ercc1 Slc25a4 Epha2 Gstp3 Crybb3 Xrcc1 Inpp5k Mt2 Nat1 Tiam2 Gstp1 Crygd Crygs Ftl2-ps Slc16a12 Rab3gap2 Tiam1
Fyco1 Crygb Wrn Nat2 Slc25a5 Hspb2 Lemd3 Epg5 Atm Hycc1 Timm29 Abhd12 Bfsp1 Fto Hspb6 Tdrd7 Ftl1 Gls Agk Hspa1b Clpb Hycc2 Rab18 Chmp4b Unc45b
Opa3 Srd5a3 Cryba2 Slc25a31 Dnmbp Col11a1 Tbc1d20 Sirt1 Gstp2 Gemin4 Itm2b Rab3gap1
